Gene list: abnormal airway responsiveness
Species: Mus musculus (genes given as human orthologs)
Database: Harmonizome dataset MPO Gene-Phenotype Associations
Description: anomalous response in bronchial provocation tests (Mammalian Phenotype Ontology, MP_0002334)
Link: http://www.informatics.jax.org/searches/Phat.cgi?id=MP:0002334
Set type: phenotype
Association: gene-phenotype associations from phenotyping studies of knockout mice
Measurement: association by various assays depending on phenotype

Genes (43):
- ADORA3 (adenosine A3 receptor)
- AQP5 (aquaporin 5)
- C3AR1 (complement C3a receptor 1)
- C5 (complement C5)
- CALCB (calcitonin related polypeptide beta)
- CARD11 (caspase recruitment domain family member 11)
- CCR1 (C-C motif chemokine receptor 1)
- CCR2 (C-C motif chemokine receptor 2)
- CCR3 (C-C motif chemokine receptor 3)
- COX4I2 (cytochrome c oxidase subunit 4I2)
- CXCR2 (C-X-C motif chemokine receptor 2)
- FAS (Fas cell surface death receptor)
- GRK5 (G protein-coupled receptor kinase 5)
- ICAM2 (intercellular adhesion molecule 2)
- IFNG (interferon gamma)
- IL10 (interleukin 10)
- IL13RA1 (interleukin 13 receptor subunit alpha 1)
- IL17RB (interleukin 17 receptor B)
- IL33 (interleukin 33)
- IL4 (interleukin 4)
- IL4R (interleukin 4 receptor)
- IL5 (interleukin 5)
- ITGA9 (integrin subunit alpha 9)
- KIT (KIT proto-oncogene, receptor tyrosine kinase)
- LPAR2 (lysophosphatidic acid receptor 2)
- LTB4R (leukotriene B4 receptor)
- MYD88 (MYD88 innate immune signal transduction adaptor)
- NGFR (nerve growth factor receptor)
- PRKCQ (protein kinase C theta)
- PTGER2 (prostaglandin E receptor 2)
- RIOX2 (ribosomal oxygenase 2)
- RUNX3 (RUNX family transcription factor 3)
- SERPINB4 (serpin family B member 4)
- SPRED1 (sprouty related EVH1 domain containing 1)
- SSTR4 (somatostatin receptor 4)
- STAT6 (signal transducer and activator of transcription 6)
- TACR1 (tachykinin receptor 1)
- TBX21 (T-box transcription factor 21)
- TLR2 (toll like receptor 2)
- TLR4 (toll like receptor 4)
- TNFAIP6 (TNF alpha induced protein 6)
- TNFRSF1A (TNF receptor superfamily member 1A)
- TSLP (thymic stromal lymphopoietin)
